Organism: Homo sapiens
Source: DisGeNET, all sources
Class: Mental or Behavioral Dysfunction

Score 0.3 or more (2):
- CAT (catalase)
- PRL (prolactin)

Score below 0.1, mostly text-mined (29):
- KRT7 (keratin 7)
- TAL1 (TAL bHLH transcription factor 1, erythroid differentiation factor)
- SCLY (selenocysteine lyase)
- SLC6A4 (solute carrier family 6 member 4)
- BDNF (brain derived neurotrophic factor)
- COMT (catechol-O-methyltransferase)
- ABO (ABO, alpha 1-3-N-acetylgalactosaminyltransferase and alpha 1-3-galactosyltransferase)
- ADCYAP1R1 (ADCYAP receptor type I)
- ADORA2A (adenosine A2a receptor)
- AR (androgen receptor)
- ARRB2 (arrestin beta 2)
- CA2 (carbonic anhydrase 2)
- CACNA1E (calcium voltage-gated channel subunit alpha1 E)
- SLC25A20 (solute carrier family 25 member 20)
- CRH (corticotropin releasing hormone)
- CRP (C-reactive protein)
- ELK3 (ETS transcription factor ELK3)
- ESR1 (estrogen receptor 1)
- ESR2 (estrogen receptor 2)
- FKBP5 (FKBP prolyl isomerase 5)
- LEP (leptin)
- MME (membrane metalloendopeptidase)
- SLC6A2 (solute carrier family 6 member 2)
- ARHGAP44 (Rho GTPase activating protein 44)
- MED12 (mediator complex subunit 12)
- EBPL (EBP like)
- FOXP2 (forkhead box P2)
- ASPM (assembly factor for spindle microtubules)
- LOC110806262

Disease: Phobic anxiety disorder
UMLS: C0349231
